calcium ion binding
Candida tropicalis MYA-3404, Gene Ontology annotations

Binding to a calcium ion (Ca2+).

Identifier: GO:0005509
Parent terms: is a metal ion binding
Aspect: molecular function
Evidence codes: IEA electronic annotation

Genes annotated directly: enables, IEA (23):
- AXL2 (Axl2p)
- CTRG_01805 (uncharacterized protein)
- CCH1 (Cch1p)
- CTRG_05314 (uncharacterized protein)
- SAC6 (fimbrin)
- CTRG_00365 (centrin)
- CTRG_04392 (ERMES complex Ca(2+)-binding regulatory GTPase)
- CTRG_02078 (Ca(2+)-binding ATP:ADP antiporter)
- END3 (End3p)
- CTRG_02691 (uncharacterized protein)
- CNB1 (calcineurin regulatory subunit B)
- CTRG_03220 (frequenin)
- NTH1 (alpha,alpha-trehalase NTH1)
- PLC1 (phosphatidylinositol phospholipase C)
- CTA3 (Cta3p)
- MNS1 (mannosyl-oligosaccharide 1,2-alpha-mannosidase)
- IRS4 (Irs4p)
- CMD1 (calmodulin)
- PAN1 (Pan1p)
- CTRG_01440 (alpha-1,2-mannosidase MNL1)
- AGC1 (amino acid transporter)
- CTRG_00306 (calnexin)
- GYP2 (Gyp2p)
